NCI-H1650
Homo sapiens, Harmonizome dataset COSMIC Cell Line Gene Mutation Profiles

Set type: cell line
Association: gene-cell line associations by mutation of gene in cell line
Measurement: gene mutation by data aggregation

Genes (191):
ADAMTS12, MEGF10, KHDC4, DDB1, BRIX1, NEK10, NLRC5, FKBP9, CACNA1B, EEF2KMT, CASP4, LGSN, EFHD1, KCTD21, ZNF724, CARMIL2, PDE4DIP, BICD1, TTC7B, IL16, ASTN1, ALDH1L1, TOR1AIP2, KRTAP21-1, USH2A,
OR6N2, PLXNA4, IFRD1, SH2D5, SMARCA2, FRAS1, ABCG8, ELMO3, PLEKHG3, DIPK1B, IDS, TYW2, CAMTA1, INTS10, ZNF254, SSC5D, DLEC1, CLCNKA, RCC1L, DENND4A, MAGI3, COL28A1, SP8, ZNF543, MFN2,
MROH1, ADCY10, MFSD2A, HSPG2, TP53, RASGEF1A, PIK3C2A, KHDRBS3, POLQ, RPIA, SULF1, NCAM1, SBDS, CSMD2, ZNF562, PRSS36, NELFB, KIAA1614, CRP, BSN, KLHL38, TG, TCTN3, MMP12, DCST2,
UGT2B17, MTHFS, CYP2R1, SPTBN4, ADH6, COL6A6, SCLT1, DSN1, OXSM, DIPK1C, EPPK1, ACSS2, HLA-C, ZC3H7B, SGIP1, H2BC7, KRT86, IRF9, EIF4G1, SUN5, GCAT, CDK11B, CRLS1, WDR87, LAMC1,
JAG2, FRG1, MYO9B, RASGRF1, LAMB4, RPL17P39, F5, PKHD1L1, C1R, NF1, PLOD1, IGDCC3, ECHDC3, GLUD1, GSDME, MMD, ASH1L, DENND2B, CECR2, SRRM1, DBNL, SULT4A1, CIITA, ST8SIA4, ABCC6,
PRRC2B, SFPQ, FBXW10, CUL9, RPS4XP21, HGSNAT, TACC1, GABARAPL2, RFPL4A, RAPH1, NAV1, OMG, SNTB1, TMEM63B, TSNAXIP1, AK8, MAGI1, PCDH15, CD209, ANLN, RAB40C, CMYA5, PGLYRP4, GGTLC1, TMPRSS9,
KIF1A, RYR2, MYH1, ZNFX1, GK2, CWF19L2, EDNRA, ADAMTSL2, DEK, FGA, EGFR, DIDO1, SLC25A41, ARMCX5, KLF17, MMP27, IPCEF1, GIGYF1, KNG1, PGM5, EML3, FRG1BP, APC, PKDREJ, NIPBL,
ZNF66, ZFP64, FSTL4, IL18RAP, ERG, PCNT, UNKL, FMN2, FMNL3, CDK11A, SMARCA4, FCGR2A, MMP24, MAST4, ATP8B4, ZNF891
